Organism: Danio rerio
Source: FishEnrichr library KEGG 2019
Set type: genes taking part in a curated pathway

Genes (203):
abi2a, abi2b, actn1, actn4, apc, apc2, araf, arhgef12a, arhgef12b, arhgef4, arhgef6, arhgef7a, arhgef7b, arpc1a, arpc1b, arpc2, arpc3, arpc4, arpc5la, arpc5lb, baiap2a, baiap2b, braf, cdc42, cdc42l,
cdc42l2, cfl1, cfl1l, cfl2, chrm1a, chrm1b, chrm2a, chrm2b, chrm3a, chrm3b, chrm4a, chrm5a, chrm5b, crkl, cxcl12a, cxcl12b, cxcr4a, cxcr4b, cyfip1, cyfip2, egf, egfra, enah, f2, f2r,
fgd1, fgf16, fgf17, fgf18a, fgf19, fgf1a, fgf1b, fgf2, fgf21, fgf22, fgf23, fgf3, fgf4, fgf5, fgf6a, fgf6b, fgf7, fgf8a, fgfr1a, fgfr2, fgfr3, fgfr4, fn1a, git1, gna12a,
gng12a, gng12b, gsna, gsnb, hrasa, hrasb, ins, insb, iqgap1, iqgap2, iqgap3, itga1, itga11a, itga2.2, itga2b, itga3a, itga3b, itga4, itga5, itga6a, itga6b, itga7, itga8, itga9, itgae.2,
itgam.1, itgav, itgb1a, itgb1b, itgb1b.2, itgb2, itgb4, itgb5, itgb6, itgb8, kng1, lpar1, lpar2a, lpar2b, lpar4, map2k1, mapk1, mapk3, mos, mrasa, mrasb, myl12.1, myl12.2, myl2a, myl2b,
myl7, myl9a, myl9b, mylk4a, mylk4b, mylka, mylkb, nckap1l, nras, pak1, pak2a, pak2b, pak4, pak5, pak6b, pdgfaa, pdgfab, pdgfba, pdgfbb, pdgfc, pdgfd, pfn2a, pfn2b, pfn4, pik3ca,
pik3cb, pik3cd, pikfyve, pip5k1aa, pip5k1ab, pip5k1ca, ppp1caa, ppp1cab, ppp1cb, ppp1cbl, ppp1cc, ppp1r12a, ppp1r12c, ptk2aa, ptk2ab, rac2, raf1a, raf1b, rhoaa, rhoab, rhoac, rhocb, rock2a, rock2b, rras,
rras2, scin, scinla, scinlb, si:ch211-203d1.3, si:dkey-63b1.1, slc9a1a, slc9a1b, spata13, src, ssh1a, ssh1b, ssh2a, tiam1a, tmsb, tmsb4x, vav2, vav3a, vcla, wasa, wasb, wasla, waslb, zgc:153713, zgc:55558,
zgc:86896, zmp:0000001082, zmp:0000001167

Set: Regulation of actin cytoskeleton
